Organism: Homo sapiens
Source: miEAA, GO Annotations indirect mature

microRNAs (57):
- hsa-miR-6073
- hsa-miR-648
- hsa-miR-10b-5p
- hsa-miR-142-3p
- hsa-miR-5093
- hsa-miR-4724-3p
- hsa-miR-4455
- hsa-miR-4793-3p
- hsa-miR-34c-5p
- hsa-miR-508-5p
- hsa-miR-1227-3p
- hsa-miR-362-3p
- hsa-miR-101-3p
- hsa-miR-181a-5p
- hsa-miR-182-5p
- hsa-miR-20b-3p
- hsa-miR-578
- hsa-miR-320c
- hsa-miR-329-3p
- hsa-miR-664a-3p
- hsa-miR-6757-3p
- hsa-miR-5011-5p
- hsa-miR-200c-3p
- hsa-miR-335-5p
- hsa-miR-21-5p
- hsa-miR-124-3p
- hsa-miR-8485
- hsa-miR-4252
- hsa-miR-451a
- hsa-miR-6881-3p
- hsa-miR-6083
- hsa-miR-574-5p
- hsa-miR-1277-5p
- hsa-miR-6720-5p
- hsa-miR-7152-5p
- hsa-miR-497-5p
- hsa-miR-3941
- hsa-miR-7703
- hsa-miR-603
- hsa-miR-93-5p
- hsa-miR-195-5p
- hsa-miR-6780a-3p
- hsa-miR-6128
- hsa-miR-6512-3p
- hsa-miR-3137
- hsa-miR-6849-3p
- hsa-miR-7111-3p
- hsa-miR-4789-5p
- hsa-miR-3177-5p
- hsa-miR-766-3p
- hsa-miR-144-3p
- hsa-miR-572
- hsa-miR-6505-5p
- hsa-miR-190a-3p
- hsa-miR-1914-5p
- hsa-miR-6867-5p
- hsa-miR-3667-3p

microRNA set: embryonic hindlimb morphogenesis (GO:0035116)
